# ATF3 (activating transcription factor 3)

Organism: Homo sapiens
Source: ChEA3 tissue library, skin
Content: genes co-expressed with the factor in samples of this tissue

Co-expressed genes (300):
PPP1R15A SLC25A25 NRARP ARC DUSP8 JUN HBEGF ITPKC OVOL1 CSRNP1 BTG2 CRB3 HAS1 IL20 JUNB GADD45B JOSD1 GARIN4 DHDH DENND1C KCTD11 SESN2 DNAJB1 IER2 TRIB1
C7orf57 PNP H1-0 TMEM238L PIM3 CBX4 HCG4 KCNK1 SOWAHC ATF4 ARL5B NWD2 ETS2 TNFAIP3 DEDD2 NR4A1 AP000322.53 CH507-396I9.3 DUSP2 UBAP1 HCG4B FOSB ZFP36 TNFSF9 ERRFI1
EPHA2 YRDC MAFA RNF19B HSPA1B XBP1 IER3 HAS3 VEGFA GADD45A RASD1 SERTAD1 RPEP6 KRT17P1 H1-10 SOX15 CDKN1A HES4 STXBP2 EDN2 MBD1 EFNA1 AOC2 FBXW4P1 KDM6B
CYP1A1 ZC3H12A PMAIP1 NFKBIA GRB7 CEBPG CLDN4 TPPP2 MAFG PTF1A FOXA1 ARL4D SDCBP2 CCK ZNF296 ACTR3BP4 ASNS EIF1 SDR9C7 GSX2 F2RL1 RP11-723O4.3 SYCN PLCXD2 MISP
MKNK2 PRRG2 NFIL3 DAPP1 GTPBP1 WNT3A PRSS22 PHLDA2 TACSTD2 BAIAP2L1 ZNF57 RP11-118B18.3 EHF CHMP4C STX11 NR4A2 LURAP1L IER5 RNF223 KRT17 IRF6 IL23A KLK4 OASL VPS37B
SERP1 AREG SLC10A6 EPOP UGT1A6 BHLHE40 TICAM1 KCTD5 SLC3A2 RP11-779O18.2 EGR4 UBC KRT23 SCX CHMP4BP1 CLDN7 CLTRN TMEM45B TNRC18P1 PIM1 ITPRIP EMD CRYBG2 CNKSR1 SPINT2
DDIT4 CHAC1 TSLP AAMP RRAD GJB4 HCAR2 TNF RP11-2C24.9 CH507-42P11.8 CBLC NR1D1 TNFRSF12A SLC6A14 CDC34 TRIB3 MID1IP1 PROSER2 DUSP5 GJB3 PITPNM3 PYDC1 ZMYND15 UPP1 S100A14
SLC25A47 BIK TENT5B AMN AVPI1 ARHGEF34P PELI1 NHERF1 GUCA1B C1orf116 SPINT1 RHOB FOXA2 TRPV3 VN1R69P CCDC9 YARS1 CDS1 PCK2 AC091813.2 RHOV ST14 KLHL21 RP11-314N13.10 INAVA
BEX2 DEFB103A RP11-763B22.3 DOK7 ARHGEF5 TRAF4 MAP1LC3B KRT17P6 PTP4A1 ILRUN HNRNPA1P27 ABHD16B MYC SFN RNF151 SYNGR2 GNAT1 DMTN IL36R RIOK3 NDRG1 MAFK ADGRF4 RNASE7 USH1G
OACYLP PER1 LSR DHRS9 MARK2P6 MICAL2 AC003682.17 NFKBIL1 HSPB8 PTGER4 NKX2-8 STX5 MCL1 TSC22D1 HES1 AC005077.14 BMP2 EFNB1 CXCL16 GALR3 C22orf23 MYO5B TMEM61 TGM4 SMURF1
GNA15 ZNF185 SSH3 TMEM102 GLTPD2 ATP2C2 B3GNT5 AC131097.4 RNF224 EVPLL TMEM265 DNAJB3P MMP28 ZNF768 ELMO3 GPR87 SPATA2L ADCK2 OXSR1 PRKCZ RP11-18M17.1 OTOP2 TSTD1 DUSP9 TEX12
ODC1 DEFB103B FZD10 ZMYND19 ADRB2 KDM5C TBC1D22B SPINK4 PORCN SOWAHB TNK1 GALNT3 IL33R EPHB3 TNFRSF10A ZNF165 F11R NHSL3 CELSR1 LRRC8A GMDS HSPA1A AAGAB PRNP RNF39
